Gene list: insulin-responsive compartment
Species: Homo sapiens
Database: Harmonizome dataset COMPARTMENTS Text-mining Protein Localization Evidence Scores
Description: A small membrane-bounded vesicle that releases its contents by exocytosis in response to insulin stimulation; the contents are enriched in GLUT4, IRAP and VAMP2. (Gene Ontology, GO_0032593)
Set type: cellular component
Association: protein-cellular component associations from automated text-mining of biomedical literature
Measurement: association by text-mining

Genes (198):
SOX17, GSC2, MNX1, CHRD, MIXL1, GSC, FOXA2, OTX2, BMP4, PROM1, EOMES, ZNHIT2, WDR72, MELK, FOXH1, FGF8, BNC2, PIWIL1, PHF5A, SHH, ALX1, INS, ALX4, LHX6, CHST7,
LHX1, SETDB2, NOG, SOX2, OTP, TBX1, RAX2, EVX1, G2E3, MSX1, APLN, ANKRD49, DPP10, NANOG, FOXB1, MSI2, DLX1, LNPEP, ATG2B, CAPN1, FABP7, SMAD5-AS1, STX6, IL11, CAMTA1,
GYS2, WNT3, HOXA1, MIR137, SOX3, WNT3A, IGHG2, PKNOX2, NANOS3, LHX8, NES, EPHA3, GGA2, GLIPR1, BMP2, TNFRSF10D, MSX2, SMAD2, TRIM33, HAND2, IMPACT, PRDM14, HDGF, GTF2IRD1, HOXD4,
ALDH1A3, DICER1, SOX6, STXBP4, FGF4, SORT1, WNT2, FRZB, CNOT1, ISL1, TNFRSF10C, EGLN1, DMBX1, HOXD10, DCAF7, TGFB1, ENOX1, L1CAM, WNT1, DLX5, CER1, TBX6, SH3RF1, CXCL12, SIX6,
CES2, GDF5, EMSY, CDH1, GIP, BMPER, SSTR2, GLO1, GCSH, SYNGR2, FOS, SLC13A3, MSI1, ZIC1, HOXA2, PAX6, SLC25A16, ETV1, HOXB9, WWP2, INSR, BHLHE41, EGFR, BMI1, DLX3,
TCOF1, RANBP9, MAPK10, BMP5, INHBA, PAX9, EYA1, RBBP5, DYRK1B, GNAS, AKT1, RPL8, DDX4, TBC1D4, AMER1, SMAD4, FGF3, HOXA5, PTCH1, PTF1A, ASPA, PINX1, CPA1, NOTCH2NLA, NOTCH2,
BMP7, LDB1, OLIG2, PAX4, GDF2, CARS1, FOXC1, RLN3, MRAP, CSPG4, SOX1, ABCG2, DKK1, FGF5, CLCN2, SFRP4, EN2, NOTCH1, ZFX, FOXC2, GOLGA3, STAT3, GCG, MRC2, MAST4,
STRA8, TFRC, CDC25C, MAT1A, PTEN, TNFRSF10A, PDGFRA, CDKN2B, PCCA, SIX3, KLF4, NR6A1, VAMP4, NKX2-2, GDF6, GTF2I, FST, BMP15, DAZL, UBE2I, COL18A1, HMMR, PDCD4
